Organism: Rattus norvegicus
Source: Wikipathways, Enrichment Map gene sets

Genes (38):
Rbl1 Igf1 Kdr Id1 Id4 Tcf7l2 Ccne1 Myod1 Atf3 Tert Egf Smad5 Myf5 Rbl2 Flt1 Hes1 Psmd4 Id3 Id2 Pax8 Elk4 Nfkb1 Elk1 Msc Igf1r
Bmp2 Myog Cd40lg Ngf Lck Bmp6 Ccna2 Rela Srebf1 Smad1 Smad4 Pax2 Rb1

Pathway: ID signaling pathway
Identifier: WP397
